microRNA set: RPTN
Species: Homo sapiens
Database: miEAA, miRTarBase mature

microRNAs (23):
hsa-miR-1227-5p, hsa-miR-128-1-5p, hsa-miR-128-2-5p, hsa-miR-3156-3p, hsa-miR-3194-3p, hsa-miR-326, hsa-miR-330-5p, hsa-miR-3940-5p, hsa-miR-4260, hsa-miR-4301, hsa-miR-4507, hsa-miR-450a-2-3p, hsa-miR-5087, hsa-miR-532-3p, hsa-miR-5572, hsa-miR-5691, hsa-miR-6740-5p, hsa-miR-6762-5p, hsa-miR-6776-5p, hsa-miR-6778-3p, hsa-miR-6805-3p, hsa-miR-6845-5p, hsa-miR-6861-5p
